Set: Lake Victoria marburgvirus - Angola2005 glycoprotein (gene: GP)
Species: Homo sapiens
Database: Enrichr library Virus-Host PPI P-HIPSTer 2020
Set type: human proteins that interact, or are predicted to interact, with a virus or viral protein
Resource: http://phipster.org/

Genes (105):
ABL1, AMPH, APC, APOA4, APP, ARHGAP17, ARHGAP42, ARHGEF38, ARHGEF4, ATM, B2M, BAG1, BAG3, BAG5, BAIAP2, BIN1, CD8A, CDK2, CEP162, CIBAR2, CLTC, CTNNB1, CUL1, CUL3, CUL4B,
ELAVL1, EP300, ESR1, FER, FGG, FRK, GABRB1, GRB2, HGS, HSCB, HSPA4, HSPA5, HSPA8, KAT2A, KIR3DS1, KRT9, LILRB1, LILRB2, MACF1, MPZL3, MSN, OR10H1, OR10H3, OR4D9, OR51G1,
OR6S1, PGR, PIK3R1, PIK3R2, PIK3R3, PKN3, PLEC, PPP1R2B, PPP2CA, PPP2CB, PRC1, PSMA4, PSMB2, PSMB7, PSMD1, PSME3, PSTPIP1, PTK2, RAC1, RAD23B, RHOA, RPL23A, SFN, SIN3A, SMAD3,
SPTA1, SPTAN1, SPTB, SPTBN1, SPTBN4, SPTBN5, SRC, STAT1, STAT3, STX1B, SUMO2, TLN1, TNNI1, TNNI2, TOM1L2, TPM1, TPM2, TPM3, TPM4, TRIM28, UBC, UBD, VARS1, VPS4A, YWHAB,
YWHAE, YWHAG, YWHAH, YWHAQ, YWHAZ
